ribonucleoproteins
Homo sapiens, Harmonizome dataset GeneRIF Biological Term Annotations

Set type: biological term
Association: gene-biological term associations from literature-supported statements describing functions of genes
Measurement: association by literature curation

Genes (19):
- ACTN4 (actinin alpha 4)
- AICDA (activation induced cytidine deaminase)
- CSTF2 (cleavage stimulation factor subunit 2)
- DDX46 (DEAD-box helicase 46)
- GRB2 (growth factor receptor bound protein 2)
- HNRNPA1 (heterogeneous nuclear ribonucleoprotein A1)
- HNRNPA2B1 (heterogeneous nuclear ribonucleoprotein A2/B1)
- HNRNPC (heterogeneous nuclear ribonucleoprotein C)
- NCBP1 (nuclear cap binding protein subunit 1)
- NOP56 (NOP56 ribonucleoprotein)
- PTPRC (protein tyrosine phosphatase receptor type C)
- PUM1 (pumilio RNA binding family member 1)
- RAB11A (RAB11A, member RAS oncogene family)
- SAMHD1 (SAM and HD domain containing deoxynucleoside triphosphate triphosphohydrolase 1)
- SART3 (spliceosome associated factor 3, U4/U6 recycling protein)
- SNRNP70 (small nuclear ribonucleoprotein U1 subunit 70)
- SSB (small RNA binding exonuclease protection factor La)
- STRAP (serine/threonine kinase receptor associated protein)
- XIAP (X-linked inhibitor of apoptosis)
